Set: TUHR14TKB
Species: Homo sapiens
Database: Enrichr library DepMap CRISPR GeneDependency CellLines 2023
Set type: genes whose CRISPR knockout reduces the fitness of a cancer cell line
Resource: https://depmap.org/

Genes (504):
COX5B, ARHGEF26, GNPNAT1, PYGM, TSPYL5, ITGAV, DHX30, NDUFB11, PPA2, POLG, UCHL5, JUN, CEP43, SRRM2, CARS2, PSD4, ELMOD3, MRPL14, PEX10, CIMIP2B, HERC2, MGAT2, MTA2, AP5B1, NISCH,
RRP36, PEX11B, NDUFB6, DNAJC7, MUC20, HECTD3, ANKRD49, GOLGA8M, MOG, MYRF, LCN15, CHTF18, MINDY2, ZFC3H1, MRPL12, UBR5, ZFP36L2, SLC22A8, TIPARP, DHRS13, SLC2A1, TIMM8A, ENTREP3, NFYA, PPM1J,
HNF1B, PC, ACTR5, OR2T35, DPM1, FAM229A, GPR179, ADAP2, EPC1, BRCA2, PIGH, STN1, SIK1, TSC22D2, BRD2, TOMM70, MED23, EPAS1, VCPIP1, SDHB, RANBP10, PARL, ABCB10, HAPLN2, CTXN1,
VPS52, LLPH, PPM1D, ARPP19, EAF2, CMIP, MEMO1, PTCH2, SLC7A5, KCNA10, LIN54, CENPX, NSMCE1, PARD6B, RHOD, ICMT, HSF1, GALE, TMEM53, ENDOG, USP19, TAFAZZIN, PDSS1, SMG8, IDH3A,
ILK, MIEF1, CCDC87, PET117, TSR3, UQCR11, UXS1, KRT33A, CNOT2, NDUFAF4, POLE4, ZFP36L1, RBM23, GCN1, RBM47, DPM2, KRTAP4-3, TKFC, RAB11A, HOXD11, STT3B, AQP7, STAMBP, NDUFAF3, UQCC1,
ABHD11, COX11, EPOP, HSD17B10, GOLGA6B, HAO2, CCNI, OR7C2, STRIP1, OR6C6, TIE1, MRPS18C, SH3BP5L, RNASEH2C, SPTSSA, SLC6A17, UQCC2, MRPL23, SEPSECS, TEDC2, UMPS, UQCR10, ZNF622, SHARPIN, MTRF1L,
KLF16, RSAD1, PPP6R3, PRKAR2A, BIRC6, PEX13, GATC, PEX12, COXFA4, ZNF687, MAP4K2, E2F1, SLC38A2, TDP2, SOWAHC, KIF18B, RARS2, SLC3A2, PRRC2A, DSCC1, KIAA1143, RPE65, RTN3, CTNND1, RGP1,
ADSS2, BRMS1, CACYBP, RNF103, SPICE1, HOXC10, CPAMD8, LENG1, TIMM17A, RAB10, TKT, KATNB1, PAX8, PACS1, RBM5, COA7, TUBG2, KCTD10, POLE3, ASB6, DDN, EP300, ELOA, PKN2, PFKFB4,
DOLK, UBIAD1, RAB11FIP4, COX4I1, SLC16A1, NDUFS2, NDUFV2, COQ7, SYPL2, HAPSTR1, MPV17L2, SETX, UQCC3, NFE2L3, PPARGC1B, ERC2, COX6B1, LMOD3, SOS1, TOR1AIP2, H2AC8, FAF2, FAHD2A, ENSA, ULBP2,
MEX3A, PPP2R5C, DLG5, KLF7, P2RX3, UAP1, TUBB4B, H2BC3, NPEPPS, ZNF511, PRDX2, CAD, GET4, TAPT1, OST4, GZMB, FAM107A, GSTM4, DSTYK, SAP130, PEX1, ITGB5, MEN1, CD44, DHRS4,
WARS2, LSM14A, SLC25A26, MAP3K11, RAB7A, SFTPB, MAEA, TMEM242, PMM2, GAS2L2, HSBP1, CASC3, ATP5ME, ANKRD17, TCERG1, WWTR1, RMND5A, ERBB2, OR7G2, DNAJA1, MYO19, KCTD8, TMIGD1, PIAS4, CPLANE2,
POLR3D, RFX5, VPS54, ANKS3, SETD2, HECTD1, CCDC88B, UBE2O, CSDE1, FAM120A, HNRNPUL2, PLAC9, OR5AU1, ZNF593, TSSK4, SIGLEC11, HDAC7, UBE2H, IRS2, PWWP2A, TMSB10, MRPS9, TM7SF2, TEN1, DIPK1A,
COASY, LAMTOR4, OR4N2, RABIF, DRAP1, INHBE, NDUFB8, HARS2, SUZ12, PDSS2, PYURF, UFM1, TOR4A, FARS2, KLF3, UBA5, SFT2D2, PEF1, RCC1L, C6orf136, PGBDF, NDUFAF2, NUBPL, OR9G1, CNIH4,
QRSL1, BARD1, EARS2, PDE12, METTL17, TACC3, UQCRQ, POC1A, GATAD2A, MDM2, C2orf68, GARIN1A, CEP135, FOSL1, XYLT2, SLC44A3, MACROH2A1, ARID2, FADD, TAF1D, KPNA2, ADRM1, SLC31A1, DPPA5, AARS2,
COQ2, UBAP2L, OVGP1, AMBRA1, COA3, CDC25A, TMEM11, KLHL12, TBC1D10C, OR2T2, OR5AS1, ATP5IF1, PARD3, ALG5, INTS10, PITPNM1, SCYL1, MCMBP, SLAMF9, TAF6L, WASHC2C, HUS1, PRPF39, PGM3, WDR48,
RHOA, NUTM2A, CGGBP1, CORO6, FBXO42, EMX1, ATG9A, DMAC1, RAB13, PCM1, PHF12, AHCYL1, KLHL18, MED24, CDC50A, TBL1XR1, COX18, KCNC4, LARS2, EEFSEC, SMPD4, LRRC45, CDCA3, C17orf75, LAGE3,
ATRX, FAR2, CSH2, FAM50A, IPPK, PDCD2L, NDUFS1, MRPS18B, TIPRL, PROC, OR8I2, RCOR2, TWF1, MYBPHL, LUC7L2, NCOA6, NDUFA8, DPY19L2, NUDT16L1, IMPDH2, STARD3, C12orf56, RHOF, ATP5MC1, FERMT2,
ZFR, PPIP5K2, RALGPS2, NR1H4, AMY2A, SYT7, PRKCI, MRPL17, SUGP2, UNC50, ST3GAL1, STK11, PPP1R3E, OR2T27, SNX32, NDUFA6, GPI, EAF1, MRPL24, NDUFA2, C1QBP, TM9SF1, STARD7, AGPAT5, MYO18A,
NAA40, TADA2A, ZC3H13, NDUFB4, NFRKB, SEPHS2, RRAGA, VCPKMT, RELA, RBM10, RIT1, KRTCAP2, PRUNE1, NAF1, CLCC1, ANKRD39, REEP1, PEX6, MEAF6, GSTM3, MT2A, MELK, ZNF367, SELENOH, HSPA14,
BIN1, AURKAIP1, ATP23, CEP97, SRRD, EXOC2, KMT2D, WDR83OS, PDS5A, PDE10A, SLC4A5, MARK2, BRAP, LSM12, TRAPPC13, STAT2, CYC1, CSKMT, GLRX5, NFKB2, EGR4, PYM1, ZBTB39, AKIRIN1, SYNCRIP,
TRAF2, DCAF6, NDUFC1, FZR1
